Compound: Poziotinib
Species: Homo sapiens
Database: Probes & Drugs

Targets (15):
- BTK (Bruton tyrosine kinase): biochemical pActivity 8.52
- EGFR (epidermal growth factor receptor): binding agent, inhibitor; covalent; biochemical pActivity 8.1; cellular pActivity 8.6
- EPHA4 (EPH receptor A4): biochemical pActivity 5.15
- EPHB2 (EPH receptor B2): biochemical pActivity 5.65
- EPHB4 (EPH receptor B4): biochemical pActivity 6.47
- ERBB2 (erb-b2 receptor tyrosine kinase 2): inhibitor; covalent; biochemical pActivity 8.28; cellular pActivity 8.1
- ERBB3 (erb-b2 receptor tyrosine kinase 3): inhibitor; drug target
- ERBB4 (erb-b2 receptor tyrosine kinase 4): inhibitor; biochemical pActivity 7.63
- KCNH2 (potassium voltage-gated channel subfamily H member 2): biochemical pActivity 6.04
- MET (MET proto-oncogene, receptor tyrosine kinase): biochemical pActivity 6.1
- RET (ret proto-oncogene): biochemical pActivity 5.93
- RIPK2 (receptor interacting serine/threonine kinase 2): biochemical pActivity 7.32
- RIPK3 (receptor interacting serine/threonine kinase 3): biochemical pActivity 6.41
- TEC (tec protein tyrosine kinase): biochemical pActivity 7.16
- TNK1 (tyrosine kinase non receptor 1): biochemical pActivity 5.77
